Organism: Homo sapiens
Source: ChEA3 tissue library, lung
Content: genes co-expressed with the factor in samples of this tissue

Co-expressed genes (299):
SF3B3, NCBP1, NAA15, SBNO1, TSR1, CDK6, WDCP, ANAPC1, ASPM, ZZZ3, FANCM, CENPE, HAUS6, IARS1, SACS, XRCC5, NDC1, TOMM70, HEATR1, NONO, ELOVL6, DEPDC1, ZNF300, TARS1, KIF14,
EPRS1, GEMIN5, CENPF, SET, RFWD3, TOP3A, SMC2, ARHGAP11A, KIF20B, NETO2, EIF4A1, TEX15, KIF11, RLIM, CPSF2, WDR36, RRP1B, CKAP5, ATP11C, PRR11, TNPO1, TTK, CENPI, DNA2, CBX5,
TEX10, MGA, GTF3C4, INTS2, PHKA1, GAS2L3, TOP2A, CEP97, HSPA4, ZNF229, GINS1, G3BP1, HMMR, STIL, KNL1, URB2, RIF1, SELENOI, NCAPG, ACLY, USP22, RPL26, EIF2S3, CHD8, ADGRA3,
ELP1, NUP205, ECT2, PLK4, KIF23, CCT3, CARNMT1, PAICS, DARS2, HLTF, ABCF2, HASPIN, UCK2, LETM1, SCO1, NF2, SUPT16H, ZNF510, DHX9, DHX57, NLN, BAZ1B, SMG8, TOPBP1, HSPD1P11,
RACGAP1, SERBP1, TRMT5, ZBTB39, TASOR2, ZNF146, RPL6, MTX3, ANLN, SMC4, GRSF1, SFXN1, TFAM, NDUFS1, RP11-575G13.2, POLR2B, VIRMA, KIAA0753, DHX33, PLEKHA8, UBA6, FUBP1, KPNB1, XPO1, LDAH,
FKTN, KIF15, PDCD11, KIF4A, SMARCAD1, TPX2, AQR, TMPO, SASS6, RP11-210N13.1, DDB1, RABEP1, UTP20, NRIP1, FIGNL1, VMA21, RP11-508N12.3, CEBPZ, FAM169A, ICE1, GMPS, GALNT7, KIF20A, RPL7L1, CCNA2,
ZNF560, CEP55, XRN2, TP53BP1, MSH6, GART, U2SURP, ERCC6L, MRPS27, GSTCD, KPNA2, VPS35, CCT2, NUP133, SLC10A5, ZNF732, SIX4, SLC39A10, RP3-405J10.5, CENPV, CCT5, MTIF2, KNTC1, UBFD1, NAA25,
WDHD1, ERBIN, RP11-849F2.7, RUMY3, KARS1, CCT7, SHOC1, INTS8, IPO5, KLHL23, HSPA8, ALKBH8, PPP1CC, KLHL11, AHCTF1, ZNF518B, ATP6V1C1, POLR1B, CNOT1, UTP25, GNPNAT1, MAK16, COA7, UBR5, LARS1,
HSPD1, DLGAP5, PRC1, NKRF, NAA30, RBM27, ZNF730, PALS2, FAT1, BUB1B, SPDL1, DTL, IMPDH2, KIF18A, NUF2, FIGN, ZNF112, ZMYM1, BRIP1, YWHAQ, USP46, CHML, NPM1, TUBB8P1, DHX15,
NANP, AMMECR1, UBE2G1, IPO9, THUMPD3, PTPN11, TWF1, TIGD2, RALGPS2, RC3H2, EFTUD2, CSE1L, MCM4, HACD3, ESCO2, MTA2, RPS7, ZNF280C, RBM12, EXOSC2, CAMSAP1, SEPTIN14P12, SPAG5, CDC25A, C1QBP,
TBK1, KIF2C, LANCL2, DUXAP9, FH, CCT6A, KDM1A, FAM199X, ETAA1, MTREX, ZW10, FOCAD, POP1, CCNF, INTS7, ADAMTS6, TICRR, RIMBP3C, ZFP69B, PRPF40A, CKAP2L, SCML2, TMX2P1, CENPO, DHX40,
GEMIN4, DDX21, MIB1, RP11-598P20.3, NUP50, TRUB1, SHCBP1, NUP155, CAD, GTF3C3, TRIM59, CHD7, BMS1, LIN9, POLR1A, MAP2K4, SLC9A7, AMER1, ZKSCAN5, CEP78, RRM1, RP11-458I7.1, AL109923.1, ALDH18A1

Transcription factor: ZNF286A (zinc finger protein 286A)
